# Zearalanol

Organism: Homo sapiens
Source: DSigDB
Evidence: ChEMBL activity

Targets (4):
- ATAD5 (ATPase family AAA domain containing 5): Potency 7307.8 nM
- CYP3A4 (cytochrome P450 family 3 subfamily A member 4): Potency 3981.1 nM
- HSP90AA1 (heat shock protein 90 alpha family class A member 1): IC50 2646.2 nM; IC50 27927.1 nM
- HSP90AB1 (heat shock protein 90 alpha family class B member 1): IC50 2646.2 nM; IC50 27927.1 nM
